Organism: Homo sapiens
Source: ChEA3 tissue library, adipose
Content: genes co-expressed with the factor in samples of this tissue

Co-expressed genes (300):
CREBRF, ZFC3H1, SMCHD1, VCPIP1, INO80D, XRN1, PARP8, ZNF292, CNTRL, BRWD3, RIF1, CNOT6L, LATS1, UBR5, USP34, PCF11, FRYL, SMG1, JMJD1C, TASOR, BRAF, USP15, SMC5, DDHD1, GVINP1,
ANKRD44, ZNF507, PDE7A, KDM7A, ZNF107, NIPBL, ZNF721, MKLN1, ATM, ARAP2, LYST, INPP4B, RSBN1, NSD3, CENPC, RPS6KA3, HIPK3, HYCC2, RABGAP1L, NR2C2, ATAD2B, RASGRP1, BAZ2B, RAPGEF6, PDS5B,
ITK, BCLAF1, RESF1, GCC2, ELF2, SCAF11, MAP3K1, MED13L, EPC1, UBN2, SPAG9, ZNF148, ZNF141, RBMS3, AHCTF1, BLTP1, PHC3, N4BP2L2, DYRK2, VPS13A, CLASP2, ELK4, NPAT, MAP3K2, AGO3,
JAK2, LAX1, ZNF708, ITSN2, PFN1P2, MYSM1, VPS13C, CCDC186, MON2, INPP4A, DNAJB14, RASA2, KDM4C, ZBTB44, PAG1, TMEM161B, RSF1, ARHGAP15, USP9X, NCOA2, MACF1, KANSL1L, BRWD1, RELCH, PCNX4,
CDC14A, ARID2, PHF20L1, ATG2B, ZNF207, SON, SETX, DGKH, ZNF736, CHD1, CYLD, ZMYM2, ANKRD12, SIDT1, PPIP5K2, MBNL1, MDM4, NRIP1, BMPR2, BDP1, CHD9, AHI1, DDX6, PIKFYVE, WDFY2,
TRIP12, STK4, SBF2, ZNF451, PHF3, MED13, SOS2, IL16, CRLF3, CTDSPL2, DOCK4, PIK3CG, CELF2, PELI2, TUT4, SHPRH, PIAS1, NR3C2, DIAPH2, FCRL5, ARHGAP5, GPATCH2L, CAPS2, RBM27, ATF7IP,
B4GALNT2, ALPK1, LPP, ARFGEF1, AKAP9, RANBP2, SP4, HERC1, AKAP11, SREK1, ZEB2, ZNF611, ZNF264, CCP110, ZNF280D, MCM9, MGAT4A, RNF213, CAMSAP2, ZBTB34, ZNF800, GOLGB1, ZDBF2, ZNF655, NFAT5,
GPR18, HECA, PCM1, ASXL2, BTAF1, CFAP69, AKAP13, THSD7A, BOD1L1, TPR, EDRF1, PLXDC2, ZNF780B, SLK, MYCBP2, FMO5, PLAC8, ZNF621, SAMD8, CLEC2D, USP31, ZNF780A, DOCK8, AFF4, SKIL,
KMT2A, ZBP1, ZNF529, LTN1, RSRC2, PUS7L, NF1, RP11-1023L17.1, ZC3H6, ZNF654, CRYBG3, CBLB, SLFN12L, ZNF33A, DICER1, KDM5A, ZNF101, NBEA, ZNF841, LRIG2, VNN3P, DISC1, RNF217, SLC12A6, PKN2,
WDFY3, CEP350, VPS13D, BMP2K, TRPM7, UBE3A, STAG1, NIN, TRIM33, BCLAF3, NUFIP2, UTRN, NBPF19, TAF1, ZNF136, TRAF3IP3, DCP2, PIK3C2A, PHLPP2, PLCXD2, FOXN3, CREB1, CHD6, ROCK1, ZBTB37,
ABCA6, IQGAP1, PPM1A, PRP4K, LRRK2, KAT6A, LARP4B, GPR155, KLHL28, PCGF5, HNRNPU, ZDHHC21, SCAPER, KMT2C, DUSP16, DYRK1A, RLF, TTC21B, SENP6, IKZF1, ICE2, CYTIP, MAML2, EFHC1, CTD-2245F17.3,
STON2, DENND6A, PRKCQ, SMAD4, RP11-646I6.3, ABCA9, PLEKHA5, OTUD4, PCNX1, VAV3, BIRC6, CFLAR, ZNF808, ANGEL2, NCOA1, ZBTB10, FAM13B, ARHGAP26, HELZ, MINDY2, MCPH1, ALG10B, GOLGA4, SOX5, N4BP2

Transcription factor: RORA (RAR related orphan receptor A)
